Gene list: ProlactinR -> STAT Signaling
Species: Homo sapiens
Database: Enrichr library Elsevier Pathway Collection
Set type: genes taking part in a curated pathway
Resource: http://www.transgene.ru/disease-pathways/

Genes (10):
- CSH1 (chorionic somatomammotropin hormone 1)
- CSH2 (chorionic somatomammotropin hormone 2)
- GH1 (growth hormone 1)
- JAK2 (Janus kinase 2)
- PRL (prolactin)
- PRLR (prolactin receptor)
- STAT1 (signal transducer and activator of transcription 1)
- STAT3 (signal transducer and activator of transcription 3)
- STAT5A (signal transducer and activator of transcription 5A)
- STAT5B (signal transducer and activator of transcription 5B)
